microRNA set: NONHSAG009552
Species: Homo sapiens
Database: miEAA, NPInter precursor

microRNAs (1):
- hsa-mir-6807
